CIBAR2 (Homo sapiens): relations recorded in curated interaction databases

CIBAR2 interacts with CAMK2B (BioGRID) [PMID 36736316]; CAMK2D (IntAct/BioGRID) [PMID 32707033, 36736316]; CAMK2G (BioGRID) [PMID 36736316]; INO80E (BioGRID) [PMID 33961781]; OR4X2 (BioGRID) [PMID 33961781].